Organism: Homo sapiens
Source: Alliance of Genome Resources disease annotations
Evidence codes: IAGP association of genotype and phenotype; IEA electronic annotation

Associated genes (1):
- FBXW7 (F-box and WD repeat domain containing 7): implicated via orthology, IEA based on ago (Dme) | implicated, IAGP

Disease: developmental delay, hypotonia, and impaired language
An autosomal dominant intellectual developmental disorder characterized by variably impaired intellectual development usually with hypotonia, mild motor delay, and language difficulties that has material basis in heterozygous mutation in the FBXW7 gene on chromosome 4q31.
Identifier: DOID:0070420
Synonyms: DEDHIL; FBXW7-RELATED CONDITION
Parent terms: is a autosomal dominant intellectual developmental disorder; is a Language Development Disorders; is a Muscle Hypotonia; is a Developmental Disabilities
